Organism: Homo sapiens
Source: Harmonizome dataset Klijn et al., Nat. Biotechnol., 2015 Cell Line Gene CNV Profiles
Set type: cell line
Association: gene-cell line associations by copy number variation of gene across cell lines
Measurement: copy number variation by microarray

High copy number (1241):
MIR551B, PDCD10, LRRC77P, EGFEM1P, CYP2D7, NUCB1, TULP2, PPP1R15A, PLEKHG1, PLEKHA4, OPRM1, PACRG-AS1, DKFZp451B082, TBC1D32, SCARNA7, CYP2D6, GJA1, KPNA4, CAHM, B3GALNT1, PPM1L, ARL14, PPP1R3G, QKI, MORN2,
TRAF3IP2, RAET1G, SLC60A2, TRAF3IP2-AS1, SLC16A10, REV3L, RFPL4B, LOC441167, DCBLD1, GOPC, NUS1, VGLL2, ROS1, MTHFD1L, PNLDC1, GPRC6A, FAM162B, RAET1E-AS1, RWDD1, RSPH4A, MRPL18, SYNE1, KPNA5, ZUP1, CALHM6,
CALHM4, CALHM5, TRAPPC3L, TCP1, ACAT2, SNORA20, LOC100129518, SOD2, SNORA29, CLDN11, WTAP, LINC02877, IPCEF1, PRP4K, SAMD5, SI, FUT2, MECOM, RASIP1, MAMSTR, HSD17B14, IZUMO1, DHX57, SERPINI1, CEP85L,
SLC35F1, LOC285762, PLN, BRD7P3, LOC100129033, FUT1, FGF21, MYCT1, LOC100507662, MARCKS, MROCKI, HS3ST5, HDAC2, MIR1202, LINC02880, MAN1A1, BCAT2, MIR569, SLC2A2, GOLIM4, SACK1E, RPL18, SLITRK3, FUT2BP, SYNJ2-IT1,
DBP, SPHK2, CA11, LOC729658, DSE, SYNJ2, OSTCP1, EZR, LOC100507661, TULP4, MIR3918, NTN5, LOC375196, SOS1-IT1, ARHGEF33, PACRG, CDK19, SERAC1, GTF2H5, TCF20, DEK, CCN6, GSTM2P1, LAMA4, LRP11,
SULT2B1, LOC100129461, FAM229B, TUBE1, NT5DC1, COL10A1, SYNE1-AS1, FRK, TPI1P3, TSPYL1, SAMD7, LOC100128164, SEC62, RAP2B, TMEM14EP, MBNL1, GPR160, SKIL, P2RY1, PRKCI, SPACA4, LRRC31, LRRC34, LRRIQ4, PHC3,
ZC3H12D, MYNN, TERC, ACTRT3, BCHE, PKIB, SERINC1, HSF2, KDM1B, RPP40, MIR3144, RAET1E, RIOK1, TSPYL4, LOC100128176, FABP7, VIP, UST, SNX9, KHDRBS2, TPMT, PNMA8B, TRIM15, FOXA1, NHLRC1,
AADACP1, AADACL2, AADAC, MBNL1-AS1, LOC100507210, SLC44A1, PPIL4, LOC100294145, GINM1, LINC01192, DST, MIR1263, ZBBX, RAB23, TOB2P1, ZSCAN9, ZKSCAN4, SLC25A21-AS1, LINC01600, LOC100506869, DEFB133, DEFB114, DEFB113, LOC100287166, KATNA1,
LRIG3, SLC7A14, EYS, LOC100506188, SLC16A7, ARHGEF26-AS1, HCP5, TTC6, SUCNR1, CAGE1, TAB2, PCMT1, LATS1, NUP43, SUMO4, INSM2, BRMS1L, RALGAPA1, RNF182, TRIM10, CRISP1, EEF1E1-BLOC1S5, BLOC1S5, MIR548U, ZKSCAN8P1,
ZKSCAN8, TUBGCP3, MIPOL1, FSD1L, EDN1, TNIK, TRIM40, HCG26, ZSCAN16, ZSCAN16-AS1, ZSCAN12P1, ZNF165, SIRT5, NOL7, RANBP9, SLC25A51P1, LOC100507651, MTRNR2L9, LINC00588, LOC643406, PCED1B, PCED1B-AS1, MIR4698, TRIM55, NOX3,
GMNN, C6orf62, ACOT13, HDGFL1, LOC286177, C6orf141, RFX6, SLC7A9, CRH, FSCB, LOC401463, BHLHE22, MCUR1, MMUT, ZNF230, CEBPG, ZNF155, CEBPA, CEBPA-DT, LINC00967, ZNF45, EEF1E1, SCARNA27, SDR16C6P, GPATCH1,
ZNF221, ZNF283, COMMD7, MIR548AR, CDC16, MIR4502, UPF3A, PIP5K1P1, TMEM170B, CHAMP1, DNAJC5B, PENK, MTFR1, TTPA, GGH, PDE7A, HCRTR2, AKAP12, CENPQ, NKAIN3, CHD7, AMIGO2, ARMC1, HLA-DRA, ZNF404,
LOC100505715, BPNT2, CYP7B1, MIR4494, LRFN5, CEP89, GLYATL3, MLIP, HLA-H, HLA-DQA2, HLA-DQB2, MIR3135B, ALKAL1, HMGCLL1, SDCBP2, KLHL31, STXBP5, TINAG, KCNN4, SMG9, IRGC, MLIP-IT1, LYPD5, LOC286178, PPP5D1P,
RB1CC1, SNORD54, GFRAL, RPS20, FOXG1, LINC01551, OPRK1, TDP2, FKBP1A-SDCBP2, DHX36, LINC00968, LOC100507516, MRPL15, SLITRK1, LYPLA1, PRIM2, LRRC1, SLCO2A1, KIF21A, RRS1-DT, RRS1, YTHDF3, SLC9A9-AS1, LOC100130298, SLC2A13,
COPS5, CSPP1, ARFGEF1, MUC19, NPBWR1, SNHG6, SNORD87, PPP1R42, TCF24, DACH1, LINC00251, G2E3, MYCBP2-AS1, LOC728755, ANO6, SBF1P1, SDCBP2-AS1, FAAP24, LRRN4, ARHGEF26, MCMDC2, FERMT1, HCG4B, MOS, ABCD2,
GPR149, PRICKLE1, BMP5, RGS20, PLEKHA8P1, ZCRB1, PDZRN4, RNU6-67P, YAF2, GXYLT1, COL21A1, MIR624, LINC02901, TCEA1, LINC01299, AP4S1, STRN3, NELL2, PRKD1, LOC100288798, LINC00645, GPC6-AS2, FKBP1A, LYN, SCFD1,
SLC38A1, C20orf203, LOC100129098, VXN, LOC100505501, HECTD1, HLA-DRB5, LOC100505739, LOC100287651, TOX, RP1, RNY5, FBXL3, ALG10B, CRLS1, TWF1, IRAK4, OTOL1, GMPS, PLCH1, PPHLN1, VCPIP1, PTTG3P, C8orf44, C8orf44-SGK3,
COCH, LOC100506071, MYBL1, KCNAB1-AS2, SGK3, MYCBP2, MME, DNAJC3-DT, RARRES1, RHPN2, CNTN1, SLC25A21, ADHFE1, RACGAP1P1, DBX2, LOC100505718, ADAMTS20, SLC38A2, SPRY2, BLOC1S5-TXNDC5, GPR180, SOX17, CLDN10, SLC33A1, MIR4306,
TMEM117, TGS1, REDIC1, LRRK2, SCHIP1, DZIP1, IQCJ-SCHIP1, NSMAF, SCAF11, PIGM, NCOA2, MIR4501, KCNAB1, CPNE8, DEFB129, KCNU1, MISO1, LOC100287290, PRDM14, SLC38A4, SYTL3, TGDS, SULF1, ARHGAP5, ARHGAP5-AS1,
RNU6-72P, DNAJC3, TMEM68, DEFB126, ARGLU1, LOC286189, TM9SF2, LINC00938, TASP1, BAG2, PUS7L, MIR15B, TRIM59, MIR16-2, SMC4, ARID2, DEFB128, IFT80, AKAP6, ZDHHC11, HLA-DQA1, LOC100509457, SDCBP, IL12A, CLDN10-AS1,
C3orf80, HLA-DRB3, HLA-DRB4, C8orf34, HLA-DQB1, CPA6, SLCO5A1, PREX2, KCNAB1-AS1, SCEL, MIR3919, PAX9, HLA-DRB1, TM4SF4, MIR4470, IQCJ, LINC00351, NUBPL, CLEC14A, GFM1, NDFIP2-AS1, RNU6-79P, PIBF1, DEFB127, AGAP2,
LXN, HLA-DRB6, COMMD6, BIVM-ERCC5, UBXN2B, BIVM, TMCO1, FNDC3B, LOC100147773, MBIP, TMX4, NDFIP2, CLYBL, UBR2, SDCBPP2, METTL21EP, UVRAG-DT, SFTA3, LINC00578, MIR3665, SLAIN1, LOC100129307, LOC100507537, VDAC3, ERCC5,
BRD9, SLITRK6, LOC440700, LINC00347, ZDHHC11B, AGAP2-AS1, EEF1AKMT3, MARCHF9, TSPAN31, CYP27B1, METTL1, GPAT4, RNU6-83P, CYP7A1, NKX2-8, UCHL3, NKX2-1, LINC01208, NKX2-1-AS1, DNAJC19, FXR1, EYA1, TIPARP-AS1, NKX6-3, GINS4,
GOLGA7, CCNL1, UBAC2-AS1, TERF1, TBL1XR1, SOX21, PTCSC3, GPR18, GUSBP1, LOC100506217, LOC100288310, TSFM, LINC00881, MFSD1, ALDH9A1, LINC02902, ITGBL1, CDK4, ZFHX4, EDNRB-AS1, LOC100288208, LINC00381, KCNB2, EDNRB, MIR4503,
CCDC39, ZFHX4-AS1, MCM8, AVIL, MIR26A2, PP12719, CTDSP2, LINC00880, SBSPON, SHOX2, LINC01194, TPP2, TRIP13, LINC00886, PA2G4P4, TNFSF13B, TMEM212, MLF1, TIPARP, LOC100506688, RPL22L1, HOOK3, SLC66A1LP, CDH18, POMK,
MIR4696, LINC02899, FNTA, HGSNAT, LIG4, ABHD13, CDH10, POGLUT2, DEFB125, LOC392232, METTL2A, LINC00446, RSRC1, THAP1, CTAGE11P, RNF170, LOC100505609, VEPH1, TEX30, PLD1, SSR3, MIR4302, RNU6-66P, CNKSR3, LOC100506766,
TACC1, POTEA, VWC2, MSC, MIR4469, EIF5A2, LMO7, METTL21C, JPH1, CDKAL1, MIR4500HG, PLEKHA2, WDR49, LOC100130746, UNC5D, TTC14, NDUFB5, KLF5, CDH9, RNF169, HTRA4, LRTM3, TPPP, SOX2, PTX3,
CHRDL2, FLJ39080, MRPL47, ADAM9, TRAM1, TBC1D3P2, USP13, SOX2-OT, TRPA1, LGSN, PEX2, MIR2052, MRPS28, TM2D2, EFCAB3, ACTL6A, LINC00331, HUS1, SLITRK5, AHRR, MIR4500, MIR3943, TPD52, CEP72, EXOC3-AS1,
LOC100132891, FIG4, TLK2, OBI1-AS1, RNF5P1, IMPA1, SLC10A5, LINC01511, MIR4635, ZFAND1, SUN3, XKR9, LOC286190, ZNF704, CLPTM1L, CCDC190, EXOC3, LINC00353, LEKR1, STK17A, GRTP1, MIR4456, SERPINI2, LINC00525, LACTB2,
NAALADL2, DDX11-AS1, IDO2, PEX5L, UBE2W, TSPAN11, LY96, CHMP4C, DIS3, PEX5L-AS2, BCAT1, OR10J5, IDO1, PI15, NLGN1, SLC9A3-OT1, UGGT2, TMEM70, TCIM, ELOC, ICE1, SPMIP7, LOC100288152, SLC12A7, RDH10,
HEY1, APCS, RPL7, DDHD2, ADAM32, PRKN, C7orf57, UPP1, STAU2-AS1, GDAP1, MIR5681A, MIR5681B, PLPP5, CERS2, NAALADL2-AS3, CRP, CDC42SE1, NFKBIA, IRX1, BAG4, LOC100506895, STAU2, DDX11, UHMK1, SLC9A3,
LSM1, SPATA16, C1orf56, TBC1D4, BNIPL, ANXA9, SCNM1, MIR4457, TNFAIP8L2-SCNM1, LYSMD1, TMOD4, VPS72, FABP5, TIPE2, MINDY1, PRUNE1, STAR, CRNN, PIP5K1A, LOC100506175, IL7, PELATON, PAG1, RFX5, PI4KB,
LOC100507670, ZNF687, NSD3, ZDHHC14, PSMB4, LINC01270, ZC2HC1A, TERT, PKIA, LOC100130301, ZPBP, ZBTB10, NPAS3, ARID1B, SEMA6C, HECW1-IT1, MIR5708, CGN, TSBP1, RIPOR3, LOC100509445, MLLT11, CCDC127, GABPB2, CAPRIN2,
AP3M2, LINC01019, SLC6A3, RNU6-75P, FLJ13224, SINHCAF, FABP12, C2CD4D, PSMD4, PLEKHG4B, MIR1302-5, LINC00559, PDCD6, ADAM5, SELENBP1, FABP9, LOC100132111, MIR622, PMP2, KAT6A, FABP4, ADAM2, ABCA13, LRRC14B, HAO1,
ASPH, OVOS2P, SDHA, STMN2, MIR645, IPO8, DNAH8, ADAM18, SLC6A18, LINC00941, MIR4789, CDC14C, CRISPLD1, LPCAT1, NCEH1, IRX2, IRX2-DT, PTPN1, UBE2QL1, LINC02145, GPC5-AS1, LINC00410, SETDB1, MED10, CASC15,
GPC6, MIR548AS, ANP32E, CA14, APH1A, NALCN, C1orf54, IRX4, CIART, ASH2L, LINC00379, GHSR, TNFSF10, SOX5, SDHAP3, THEM5, LOC100130964, LOC728613, ECT2, MRPS21, KCTD12, SLC6A19, HPVC1, MIR4277, MIR18A,
MIR92A1, MIR17, MIR20A, MIR19A, MIR17HG, MIR19B1, ECM1, FALEC, TARS2, THEM4, POGZ, KLF12, MYO16, NSUN2, PKHD1, PTCHD4, OVCH1, MIR4257, SLC15A1, ADAMTSL4, NECTIN2, PRPF3, CTNND2, TENT4A, LINC01018,
LIFR, ENSA, SRD5A1, RPF2, TMTC4, MIR3650, RPRD2, LIFR-AS1, MCL1, DNMT3B, HNF4G, SMCO2, PYHIN1, EGFLAM-AS2, ETNK1, EGFLAM, DAP, ADAMTS16, KLHL42, ERGIC2, LINC01020, TRIM26, MYO10, EGFLAM-AS4, MRPS35,
REP15, PTHLH, MANSC4, MYLK4, C6, CDH6, ADCY2, OXCT1, RIMOC1, MIR4278, PLCXD3, CTBP1-DT, FBXO4, LOC100130872, FAR2, LOC100506606, CCDC91, ROPN1L, VSTM2A-OT1, CDYL, MAEA, LOC100133461, ANKRD33B, CTBP1, CTBP1-AS,
PDZD2, NPR3, LOC100133299, CFAP90, VSTM2A, RETREG1, MTMR12, GHR, PEPD, RXFP3, CMBL, BASP1-AS1, SLC45A2, PTGER4, TTC33, PRKAA1, NNT, PPFIBP1, TRIO, PRLR, MARCHF6, ZNF622, FLJ32255, LOC730974, AMACR,
RPL37, SNORD72, LOC100506548, MIR4279, FASTKD3, ARNT, DROSHA, C1QTNF3-AMACR, UVSSA, CDH12, LOC153684, LOC100132356, RGS12, LOC648987, HGFAC, LOC100130744, SEMA5A, SACK1B, ANXA2R, C5orf22, LRPAP1, LOC100506639, TMED11P, FLJ35816, SPON2,
ADAMTS12, CTSK, DOK7, ZNF536, ZFR, MTRR, LOC729506, GAK, NALF1, CCT5, MIR579, ITPR2, ANKH, CARD6, OTULINL, OTULIN, ADRA2C, MIR4637, LOC100128508, C1QTNF3, SELENOP, CCDC152, ZNF718, SMPDL3A, MIR4458HG,
RNF212, TMEM175, ZBTB35, BASP1, LINC00955, LOC100506578, MSANTD1, BHLHE41, FAM86EP, HTT, NNT-AS1, CAPSL, LOC401177, AGXT2, NIPBL, DGKQ, MROH2B, LOC646719, ZNF876P, MIR4458, MIR4636, ZNF732, BMAL2, ATPSCKMT, NOP14-AS1,
NIM1K, MARCHF11, SLC75A1, NOP14, MIR571, CPLANE1, C7, DNAJC21, MIR580, CPLX1, LMBRD2, RASSF8-AS1, ZNF141, PIGG, SNHG18, GRK4, LOC100129917, LOC401176, IDUA, SLC26A1, FGFRL1, SNORD123, GDNF, ABCA11P, ZNF721,
HTT-AS, PCGF3, PDE6B, RASSF8, STX18-AS1, SUB1, CCL3L3, TBC1D3B, KIAA0319, NUP155, LOC340113, BRIX1, RAD1, ATP5ME, MYL5, HS6ST3, SASH1, TARS1, NSD2, SLC49A3, FGFR1OP2, C12orf71, LOC100506406, MED21, GOLPH3,
UGT3A1, SSPN, ADD1, TM7SF3, CRIPAK, HECW1, PAIP1, GPC5, LOC100507054, TTC23L, STX18, NSG1, LINC00477, ZBTB49, MIR920, UGT3A2, C5orf34, CFAP99, CYTL1, INTS13, FAM53A, LETM1, SCARNA22, MXD4, MIR4800,
HAUS3, LYAR, LINC00658, TMEM128, STK38L, PLAG1, FAM193A, ZFYVE28, WDR70, OTOP1, TNIP2, SKP2, IL7R, SH3BP2, MSX1, SPEF2, RNF4, NELFA, MIR943, RAI14, TRERF1, MIR887, LETM2, CTSS, TMEM267,
POLN, ASPNAT, LMNTD1, WASF1, CDC40, NICOL1, GOLPH3L, MGC12916, LOC285692, HS3ST3B1, COX10, LINC02909, OSMR, HORMAD1, FGFR3, FAM217A, NDUFA6-DT, HCN1, LOC442132, TAS2R1, SLBP, ZMAT4, ADAM3A, TMEM129, METTL24,
LOC645177, CDRT15, AMD1, HMGCS1, CCL28, TACC3, LOC100131047, GTF3C6, RICTOR, NADK2, IYD, IRAG2, PMCHL1, FBXL7, LOC100507403, DDO, DAB2, TMEM181, SFRP1, DNAI7, KRAS, PRDM9, GPR6, FYB1, MRPS30,
LOC100506674, FGF10, RANBP3L, LOC100287632, TMEM132B, ETFRF1, SLC1A3, LOC729915, NKAIN2, C9, SLC22A16, CA8, MCM9, ASF1A, MIR873, INTS11

Low copy number (369):
BDH1, LOC100129516, ILDR1, FBXO40, FSTL1, GOLGB1, HCLS1, LRRC58, MIR198, PLA1A, ARGFX, NDUFB4, HGD, ADPRH, POPDC2, B4GALT4, ARHGAP31, CD86, GPR156, GTF2E1, SLC15A2, RABL3, CSTA, MIX23, TEX55,
POLQ, CASR, COX17, CFAP91, TMEM39A, UPK1B, IQCB1, EAF2, STXBP5L, FAM162A, MIR5682, WDR5B, KPNA1, ADCY5, SEMA5B, MYLK, MYLK-AS1, HACD2, MIR5002, CCDC14, MIR922, LOC220729, ITGB5, MIR5092, ROPN1,
KALRN, UMPS, MIR544B, RUBCN, PDIA5, HSPBAP1, PARP14, PARP9, PARP15, DTX3L, IGSF11-AS1, SLC49A4, IGSF11, LOC100129550, PDZD4, SLC12A8, SEC22A, ZNRF3, KREMEN1, C22orf31, ZNRF3-AS1, EMID1, POGLUT1, TIMMDC1, CD80,
NR1I2, GSK3B, DRC9, LRCH3, RPL35A, FYTTD1, MYT1L-AS1, LMLN, MIR4797, DLG1-AS1, ANKRD18DP, ALDH18A1, SH3YL1, SOX11, LINC01249, MIR3942, BSN-DT, DAG1, HDLBP, ANO7, PRKAR2A, ARIH2, P4HTM, DALRD3, WDR6,
MIR425, NDUFAF3, MIR191, IMPDH2, QRICH1, SLC25A20, PRKAR2A-AS1, ATP7B, QARS, USP19, LAMB2, LAMB2P1, BOK, THAP4, ATG4B, DTYMK, ARIH2OS, MIR548F1, CCDC70, PPP1R7, ING5, CCDC71, KLHDC8B, CIMIP7, TMEM272,
NICN1, AMT, TCTA, RHOA, BOK-AS1, STK25, PDCD1, C13orf42, DHRS12, IHO1, D2HGDH, GUCY1B2, USP4, LOC285095, C3orf62, STGC3, MIR4271, FAM124A, GPX1, FARP2, SEPTIN2, MIR3133, RTP5, ALG11, MIR5693,
SERPINE3, MIR759, UTP14C, PCDH8, GAL3ST2, NEU4, WDFY2, MIR4703, DLEU7, DLEU7-AS1, SNTG2, RNASEH2B, RNASEH2B-AS1, CNMD, LOC100289034, EBPL, LOC728323, OLFM4, INTS6-AS1, TPTE2P2, ARL11, HNRNPA1L2, SUGT1, TPTE2P3, THSD1,
VPS36, CKAP2, RBMY1J, TTTY17A, DAZ2, DAZ1, TTTY6, TTTY4, BPY2, PRY, INTS6, TUSC7, LOC100506859, NEK5, LCP1, NEK3, MRPS31P5, THSD1P1, ST13P4, LRCH1, KPNA3, RCBTB1, MYT1L, HTR2A, RNU6-68P,
RUBCNL, LINC00563, DLEU1, DLEU2, LINC00901, CTAGE10P, PHF11, BTNL3, SUCLA2, SPRYD7, MIR3613, MED4, MED4-AS1, NUDT15, CDADC1, MLNR, TRIM13, CPB2, KCNRG, ITM2B, MIR15A, MIR16-1, CAB39L, ZC3H13, SETDB2,
CPB2-AS1, ESD, LOC100509490, FLJ38379, RCBTB2, FNDC3A, MIR3687-1, MIR3648-1, TEKT4P2, RCL1, CYSLTR2, RB1-DT, TTR, BPY2B, TTTY3B, TTTY17B, TTTY4B, CDY1B, GOLGA2P2Y, LOC100652770, LINC00462, DPH6, MIR4447, LINC00558, MIR1297,
TPO, LINC00458, LOC646778, GAREM1, DSG2, B4GALT6, SLC25A52, MYT1, DSG3, PMEPA1, WBP11P1, DSG4, TSHZ2, MEP1B, EPB41L1, RB1, MIR5007, CIMIP1, MIR4532, C20orf173, DSG1, PCK1, ZNF217, KLHL14, SPO11,
MIR3194, RAE1, MIR4325, MTRNR2L3, LOC100291105, CEP250, RNF125, BMP7, NPBWR2, NFATC2, TRAPPC8, ATP9A, FER1L4, GCNT7, RTF2, CASS4, CSTF1, ERGIC3, TFAP2C, FAM209B, FAM209A, LOC100130156, ANKRD60, AURKA, SPAG4,
LPAR6, RNF138, CTCFL, NORAD, SLCO4A1-AS1, SLCO4A1, PRR20A, PRR20B, PRR20C, PRR20D, PRR20E, FLJ32154, LOC79160, RBM38, MIR4756, APCDD1L-DT, AAR2, LSM14B, PSMA7, BLCAP, DSC3, TAF4, OPRL1, DSC1, MIMS2,
MIR101-2, CNBD2, SUMO1P1, LKAAEAR1, GDF5, GDF5-AS1, NNAT, MIR1289-1, LOC100128310, DLGAP4, SACK1C, EIF6, CYP24A1, SALL4, LOC100506474, TTI1, MMP24, MIR296, MIR298, GLDC, GNAS-AS1, DSC2, MC3R, PFDN4, CPNE1,
BCAS1, SS18L1, MIR1257, MLANA, ZBP1, UQCC1, LINC00489, RPRD1B, NTSR1, CDH4, SRC, DOK5, PPP4R1L, STMN3, MTG2, PLEKHA6, PCMTD2, PREX1, LINC00628

Gene list: NCI-H1734
disease: adenocarcinoma; non-small cell lung cancer (Cell Line Ontology, CLO_0008015)
